error-prone translesion synthesis
Mus musculus, Gene Ontology annotations

The conversion of DNA-damage induced single-stranded gaps into large molecular weight DNA after replication by using a specialized DNA polymerase or replication complex to insert a defined nucleotide across the lesion. This process does not remove the replication-blocking lesions and causes an increase in the endogenous mutation level. For example, in E. coli, a low fidelity DNA polymerase, pol V, copies lesions that block replication fork progress. This produces mutations specifically targeted to DNA template damage sites, but it can also produce mutations at undamaged sites.

Identifier: GO:0042276
Synonyms: mutagenic PRR
Parent terms: is a translesion synthesis
Aspect: biological process
Evidence codes: IBA biological aspect of ancestor; IDA direct assay; IEA electronic annotation; ISO sequence orthology; ISS sequence or structural similarity

Genes annotated directly (10):
- Polh (polymerase (DNA directed), eta (RAD 30 related)): involved in, IBA
- Mad2l2 (MAD2 mitotic arrest deficient-like 2): involved in, IEA; ISO
- Pold2 (polymerase (DNA directed), delta 2, regulatory subunit): involved in, IEA; ISO
- Pold3 (polymerase (DNA-directed), delta 3, accessory subunit): involved in, ISO
- Rev1 (REV1, DNA directed polymerase): acts upstream of or within, IDA PMID:11711549 | involved in, IEA; IBA
- Polq (polymerase (DNA directed), theta): involved in, ISS; IEA; ISO
- Primpol (primase and polymerase (DNA-directed)): involved in, IEA; ISS; ISO
- Pole2 (polymerase (DNA directed), epsilon 2 (p59 subunit)): involved in, IBA
- Polk (polymerase (DNA directed), kappa): involved in, ISS; IBA; IEA; ISO
- Rev3l (REV3 like, DNA directed polymerase zeta catalytic subunit): involved in, IBA; IEA; ISO
